GO term: glycerol-3-phosphate biosynthetic process
Species: Macaca mulatta
Database: Gene Ontology annotations
Description: The chemical reactions and pathways resulting in the formation of glycerol-3-phosphate, a phosphoric monoester of glycerol.
Identifier: GO:0046167
Synonyms: glycerol-3-phosphate anabolism; glycerol-3-phosphate biosynthesis; glycerol-3-phosphate formation; glycerol-3-phosphate synthesis
Parent terms: is a glycerol-3-phosphate metabolic process; is a organophosphate biosynthetic process; is a carbohydrate derivative biosynthetic process
Aspect: biological process
Evidence codes: IBA biological aspect of ancestor; IEA electronic annotation

Genes annotated directly (6):
- GK (glycerol kinase): involved in, IBA; IEA
- GK2 (glycerol kinase 2): involved in, IBA
- GK5 (glycerol kinase 5): involved in, IBA; IEA
- LOC705001: involved in, IBA
- PCK2 (phosphoenolpyruvate carboxykinase 2, mitochondrial): involved in, IEA
- SLC25A35 (solute carrier family 25 member 35): involved in, IEA
